TFAP4 (transcription factor AP-4)
Homo sapiens, ChEA3, ReMap ChIP-seq library

Content: genes near the strongest ChIP-seq peaks of the factor, merged over experiments

Putative targets (1453):
THOC6, HCFC1R1, CLDN6, TNFRSF12A, CLDN9, PIM3, MIDN, MIR6821, CIRBP, BICDL2, HEXIM2, HEXIM1, MIR6787, SDC4, SLC34A3, TCEA2, SOX18, ATP5F1D, RNF224, TUBB4B, CYSRT1, RNF208, SLC16A3, CBX4, UPK2,
TRIP10, MIR3189, GPR108, BCL9L, CIMIP2A, MIR6791, CBARP, CIRBP-AS1, MIR5684, CD7, STPG3, JUNB, LINC01977, NHERF1, MIR3615, HYAL2, SYS1, STPG3-AS1, LRRC25, NAIF1, SLC25A25, MIR4505, PLCD3, TUSC2, SECTM1,
MMP25, ACBD4, SYS1-DBNDD2, NELFB, MRFAP1L1, VPS18, GDF15, MIR6813, MIR4492, RN7SL688P, CSNK1D, FRMD8, BLOC1S4, IRF2BPL, GLRX5, SCARNA13, S100P, NDOR1, TMEM203, SNHG10, SLC25A45, VAMP5, C3, FAM174C, LINC02481,
LINC01970, NR1D1, TPRN, HYAL1, LINC02288, EEF1G, RGS19, ARHGAP45, PLEC, RNASE4, ANG, RHOV, OPRL1, RARA-AS1, MIR661, PIEZO1, LINC01730, MYH9, NAGLU, MIR6747, DYNLT4, BTBD19, MSL1, PNPLA2, RASSF1-AS1,
JUP, RNF181, TLCD1, AHNAK, NEK8, TRIM47, RPLP2, PIDD1, WBP2, PLK3, TMC6, SNORA52, SLC16A5, ID1, TMC8, IL40, CTDSP1, CDC42EP1, NAT9, VPS28, SLC38A12, PRDX2, MIR4316, CRACR2B, MALAT1,
ARID3A, MIR26B, SNORD4B, MIR3193, SLC25A22, SNORD42A, MIR6893, TONSL, PANO1, TONSL-AS1, SNORD4A, SSBP4, HSD17B1, ASPSCR1, PTTG1IP, MKNK2, ZFP36L2, SNORD42B, CCDC57, ABCA7, RASSF1, ZMYND10-AS1, ACTB, MIR4692, ISG15,
RN7SL473P, TTC31, HES4, CCDC142, HYAL3, RPL23A, TMEM205, MIR3188, RAB3D, NAA80, LINC01126, NOTUM, MRPL53, EHD1, CCDC159, JUND, LSM4, NEAT1, ARAP1, TUT1, TRAF4, RN7SL600P, MRPS23, BHLHE40-AS1, STARD10,
USP39, SLC7A6, KDM6B, MOGS, RAB34, RARA, GSN-AS1, RNU6-384P, LKAAEAR1, TMEM150A, BHLHE40, CUEDC1, ADM, SLC39A4, SMIM5, PLA2G15, HMOX1, SLC25A11, GSE1, AP5S1, RNF167, SSNA1, TPGS1, AMPD3, CUEDC2,
ANAPC2, CDC25B, MIR192, CENPB, MIR194-2, IRF2BP2, ABALON, ANGPTL4, CD151, NQO2, LINC01011, MIR146B, MIR4257, WBP1, ENO3, C20orf204, RNU5E-6P, FKBP2, PPCDC, PFN1, VEGFB, DNAJC4, GALK1, ABTB2, SERPINE1,
GASAL1, ID3, RNU4-1, PHF13, MIR194-2HG, INO80B-WBP1, INO80B, RNU4-2, PLPPR2, ARMC7, ENTPD2, TRPT1, ZNF598, TIMP2, NPW, DLL4, NUDT22, TOB1, ESRP2, TMEM88, ADAMTSL4, PSD, ADAMTSL4-AS1, RNASEH2A, ODC1,
TOB1-AS1, CDT1, KLHL21, CEND1, MILIP, MAFG, ST6GALNAC6, RN7SL219P, TRIM8, CDC34, HM13-AS1, COASY, DUSP6, SIRT4, AGRN, H1-0, SPINT1-AS1, RHBDF2, ZMIZ1, GREP1, GRINA, FOSL2, MMP25-AS1, SNORA80B, SAPCD2,
ZMIZ1-AS1, RN7SL126P, ZMYND10, PPP1R14B, ORAI3, SPINT1, UBC, KISS1R, KLF9, IFRD2, PTPRH, SH3BP1, LGALS2, ESRRA, DUSP1, SPEF1, MIR5188, GP1BA, RHOF, C10orf95-AS1, ERLN, FBXL15, DEPP1, CYB5D1, SLC38A3,
FGFR3, RNY4P36, CATSPERZ, BCL2L1, FERMT3, ZNF775, MT-TG, MT-ND3, ST3GAL2, MT-TR, MRGBP, OGFR, MT-ND4L, MT-ND4, MYADML2, OGFR-AS1, MT-CO3, GCAT, LINC01089, HSP90AB1, TACC3, MT-ATP6, MT-TH, MT-TS2, TMEM129,
MT-TL2, MT-ATP8, RN7SL513P, MT-ND5, MT-TK, BMF, SLC1A5, MXRA7, RN7SL636P, SETD1B, ZFTRAF1, LRRC45, KLF6, C10orf95, MT-CO2, MT-TD, MT-TS1, GPR137, SYNJ2, ATP5PD, PGPEP1, KIFC2, GNAI2, CPSF1, LBX2-AS1,
LINC02482, MIR5787, SH2D3A, MIR200CHG, PYCR1, SKI, SH3BP2, MT-CO1, MIR6750, MT-TY, SLCO4A1, MT-TC, MT-TN, MTA2, MT-TA, EFNA2, MIR200C, BAD, MT-TW, MIR6773, LBX2, RN7SL752P, PLXND1, TMEM72-AS1, MIR141,
CNN2, NHERF2, BMF-AS1, GGA1, CENPX, MT-ND2, RASSF4, MT-TM, MT-TQ, MT-TI, PRPSAP1, C19orf67, UNC13D, SBF2, TBC1D14, PER1, RNU6-20P, MIR6775, SPHK1, RNU6-23P, MCL1, HSPB1, ALG12, AK1, GTPBP1,
CDC42BPG, MT-ND6, PLCB3, BEST4, SETD1A, MT-TE, MT-CYB, MT-ND1, VIL1, MT-TL1, VAMP2, KCNK4, POLR2E, EXOC3L4, FBXL19-AS1, EEIG1, FBXL19, NPDC1, RAB8A, IQCN, TFAP4, CRELD2, PDLIM2, TOR4A, ISYNA1,
REPIN1, SAMD1, CYB561D2, NANOS3, CEBPA, SHB, PYGO2, HES1, PROCA1, GABARAP, RTKN, DEAF1, LINC00482, RNU6-993P, BCL3, BCKDK, PPP1R37, CGN, SHC1, CEBPA-DT, NPRL2, MT-TT, TPD52L2, ZNF213, PBXIP1,
MT-TP, CKS1B, RNU6-450P, WDR90, SCARNA12, GRAMD1A, STK40, SOCS3, ORMDL3, PRDX1, DLGAP1-AS2, MADCAM1, PHF23, ARID1A, CCDC163, MMACHC, TEX19, MIR4647, SLC4A11, MT-RNR2, CARD10, ABCC3, COL9A3, GEMIN7-AS1, PTPN6,
UAP1L1, MT-TV, SERPINB6, SERTAD3, CXXC5-AS1, KAT8, MXD3, LAMA5, SIRT7, MIR1199, FCSK, RNU6-927P, TMBIM1, JOSD1, RN7SL573P, BAIAP2, UBALD2, CXXC5, SYNGR2, MIR4258, MIR4530, CALR, MIR548H2, BAIAP2-DT, MLX,
PCGF1, DBN1, CLCF1, TMEM105, R3HDM4, LINC01629, PLEKHG2, JMJD6, VKORC1, METTL23, MISP3, SLC35B2, MIR6749, MIR4672, ABHD16B, ACP2, NR1H3, MT-RNR1, RNU6-1088P, MT-TF, PRR7-AS1, ITPA, BIK, DDIT4-AS1, TRMT112,
PRDX5, PRR7, ZFP36, IL32, SFXN3, PDZD7, MIR6515, PLXNB2, LINC00880, RPS21, RNA5SP429, SCN1B, BAZ2A, LRP5, IER2, ZNF213-AS1, STX10, PHB2, FARSA, RNU7-1, EMG1, ZBTB48, SLC68A1, SNORD118, VAMP8,
GGCX, C2orf68, RNU6-2, PDLIM7, MAFK, LLGL2, HDDC3, TMEM107, PXN, RAD23A, SNORD83B, RN7SL363P, SLC38A10, GZMM, CDH1, TMEM259, CSRP1, PGS1, UNC45A, SLC11A1, DHRS3, CARHSP1, RN7SL236P, USP3, MIR210,
DDB2, ELL, MIR210HG, USP2, C12orf57, NIBAN2, RNA5SP40, INF2, ATXN1, TRIB3, USP2-AS1, MIR21, CHPF, DVL2, CAPN10-DT, TMEM198, DDIT4, CAPN10, PGF, PACSIN3, ZFP36L1, FARSA-AS1, MIR6883, SWSAP1, TPM4,
SNX33, MIR4738, SYNJ2-IT1, ELP5, FOXH1, SNORD83A, PDGFB, SLC22A31, MIR3132, UNK, MIR4761, IMP3, MXRA8, SPATA2L, LINC01348, MCRIP2, CTDNEP1, TUFT1, SYNGR3, DOK3, ABCB6, RNU6-1238P, PRR35, LMNTD2, AP1S1,
PPP1R14D, DNASE1L3, CDK5, RASSF7, NOXO1, GFER, LRRC3C, METTL26, PPP1R16A, BCAR1, SLC25A19, PDXP, CCDC85C, TLX2, MATCAP1, SMAD7, IFI35, PIGQ, NHLRC4, CHKA, MTSS2, RNU6-287P, PPP1R9B, ST6GALNAC4, ARRB1,
DLGAP1-AS1, MAP2K3, NECTIN4, GNAT1, NFKBIE, MCM5, POLR2L, CBX8, TRIM65, SLBP, SLC4A2, SLCO4A1-AS1, INHA, POLD4, TSEN54, TMUB1, SLC29A1, ISG20, BTBD2, RN7SL346P, RN7SKP239, ID2, P3H4, AGAP3, GPRC5C,
TSPAN4, RPL27, LINC00184, CASKIN2, FKBP10, HSPB9, HPN, FAAP20, RNU6-961P, FTH1, KAT2A, PRRC2B, TMEM210, SAP30BP, LINC01855, PRSS8, RECQL5, AP3D1, TMEM86B, MYL12A, MIR6784, H3-3B, ANKMY1, KLHDC9, DOT1L,
PHRF1, PERM1, DIDO1, SEMA4B, FASTK, GID8, ADGRG1, PRAP1, ZNF205, ICAM4, MARK4, TBL3, OBSL1, RN7SL140P, GEMIN7, LINC01979, LINC01270, PPP1R35, GADD45GIP1, BEST2, ACY1, ABHD14B, LINC01273, SLC26A6, AURKAIP1,
APOC3, ICAM5, VAC14-AS1, C15orf62, SCAMP4, ADAT3, SLC2A1, SLC2A1-DT, APRT, ATF4, MIR326, EXOC3L1, HMGN4, CEBPB, SNORD43, ID2-AS1, MIR6824, GPX4, CD68, RCOR2, USF1, TBX6, SPACDR, GCHFR, APOA4,
MIR4999, USP5, CDCA3, C8orf58, VAV1, LINC01978, MIR6849, SH3TC1, MIR23A, CEBPB-AS1, SLC25A10, PRSS53, MPDU1, GSDMB, MIR27A, MIR1234, GRK2, ABHD14A-ACY1, ITGB2-AS1, MIR8085, MIR5010, MIR24-2, E2F4, RAB11B, MIR6745,
CALY, SNORA67, RNF151, ZNF778, TUBB3, FCHSD2, DDRGK1, RAB5C, ATG9A, ANKZF1, MIR324, MIR6804, SNORD10, MYADM, MGAT4B, LRRC26, PRELID1, MIR5193, RAB24, RAC3, BORCS6, ABHD17A, SNORA48, SQSTM1, ICAM1,
MYMX, LTO1, PCBP4, NAA40, SNORA78, MIR5695, SNHG9, RPS2, CARD19, PRCD, AXIN2, NOL3, ZNF296, RNU1-125P, SAP25, MYL12B, EIF4A1, RAB17, RAB11B-AS1, MPG, DBP, RPS15, YPEL3, DNAJC5, RPL3,
CDK3, GADD45B, TRNP1, SEC14L5, RHBDF1, LINC02870, SYCE2, MAFA-AS1, KCTD2, SNORA70, LTBP3, DLG4, INKA1, DDX41, MIR3621, SNORA64, PPAN-P2RY11, GATD1, PPAN, FIBP, VEZF1, MIR4710, AP2S1, FLAD1, KIAA0232,
SCARB1, SNORA10, EPOR, ROM1, RNPEPL1, HM13, F12, STIP1, GLIS2, FGF17, AEN, CCDC85B, FUT7, PCYT2, MIR554, ATG16L2, SPAG7, SNORD105, MIDEAS, MIR6513, CEP295NL, TMEM151B, CCDC106, LRP3, ARFGAP2,
NHSL3, KLF16, TMEM80, MIR4653, ANGPTL6, MIR181C, LDHD, ABHD14A, OSGIN1, CASC3, ESYT1, MDS2, ZC3H10, PMVK, ETFB, THAP3, LSMEM2, EML3, MIR181D, LINC00671, SYVN1, RNA5SP448, EPHA2, LINC02874, LINC02139,
LINC00592, PEDS1, ECI1, FUOM, APC2, PEDS1-UBE2V1, DVL1, JADE2, MAP1LC3B, SEMA3B, KRT80, MIEF1, RHOT2, SEMA3B-AS1, CTSW, SURF4, RN7SL385P, RNU6-362P, ASIC3, TBC1D10C, SEPTIN1, MIR6737, NDUFB10, STKLD1, FURIN,
MRPL12, PRR36, NR4A1, RPL41, ZSCAN10, IGFLR1, ARHGAP30, SNORD105B, SNORD59A, TPI1, EPS8L2, ZNF48, MAFA, RNF215, ETV4, COL18A1-AS1, MISP, PHYHD1, ZMYND8, APOA1-AS, CREB3L4, ACTN1, ZNF710-AS1, B4GALT1-AS1, SREBF1,
ACADVL, MIR4309, SNUPN, RNU6-564P, PRM1, KANK3, NINJ1, CD248, TMEM89, TESK2, TRERNA1, WWC1, B4GALT1, TSTD1, WFIKKN1, SLC25A39, SERTAD1, TMEM51, PSENEN, CRTC2, FBXO31, TMEM51-AS1, RIPK4, ACTN1-DT, SLC48A1,
SLC39A1, PPL, IDH2, PSMA7, U2AF1L4, SH3GL1, DHX58, UBE2V1, TFEB, PRKACA, IDH2-DT, MIR4793, P2RY11, MFSD11, SMAD3, ZCWPW1, LFNG, SLC50A1, EFNA1, SS18L1, KRT18, ARRDC2, EFEMP2, VEGFA, SNTB1,
CDHR4, MIR6751, TMEM51-AS2, LINC00659, MAN1B1-DT, MEPCE, RNU1-22P, HK2, ATP5F1B, FLNB, ARFGEF2, MTFP1, ZNRD2-DT, ZNRD2, MIR6872, MC1R, CFL1, KRT8, LINC00523, LINC02028, MAN1B1, RPL3L, SLC17A9, DAND5, E2F2,
NCOA4, CABLES2, DNASE1L2, GRK6, RN7SL237P, ARHGEF16, SOX15, MIR6864, ITIH3, MYL11, TNRC18, DAZAP1, LRRC23, HRC, DMTN, MIR636, SPATA24, ATG101, RPL19, TEDC1, ZNF581, U2AF2, MGAT2, CLDND2, RPL36AL,
SIX5, PROC, CA11, SYNC, RUNDC3A-AS1, ZNF580, WIPI1, RPL10, G6PC1, THAP11, VAV2, MIR4489, LINC02323, MVP, SENP3-EIF4A1, HSF4, MIR6865, TNFRSF1A, MIR6757, CRIP1, CCAR2, RN7SL215P, MIR4648, ZNF688, SDC1,
ELF3-AS1, LMNA, EPHB4, AKR1A1, RPL29, HSPG2, FAM89B, MIR1229, UBA7, SLC12A9, ZNF689, RNU4-47P, PLTP, TBC1D10B, LIN37, RHOC, ABCA2, DM1-AS, SENP3, ADSS1, FAU, RN7SL391P, GPT, MUS81, RNU1-58P,
ATG2A, MRPL49, MIR939, APOA1, SRSF2, RANGAP1, RNU6-236P, RN7SL356P, PKMYT1, GRN, MAFF, TM4SF1, DENND6B, TM4SF1-AS1, RN7SL541P, RPS10P7, FOSL1, PLA2G6, PPP2R5B, KHK, WDR74, RNU2-2, NEURL2, MRPL4, LINC00677,
EMILIN1, LBHD2, IRF2BP1, RNA5SP463, TK1, LGALS3BP, FCHO1, IPO4, RNU5E-1, AFMID, VPS9D1-AS1, CASTOR1, RIN1, E4F1, MEX3A, MFNG, TNFRSF14-AS1, RMDN3, CLDN7, LRRC8E, LGALS1, EXOC7, MIR3176, ZNF771, TM9SF1,
PFN3, PAGR1, RN7SL750P, MIR612, RN7SL66P, TNFAIP2, STAT3, TNFRSF14, LAMA5-AS1, RNU5E-4P, TNS3, PTOV1-AS2, ALAS1, NUTF2, TAFAZZIN, MCF2L-AS1, FHOD1, PRRT2, LINC02908, RNU2-23P, CHAF1A, RN7SL811P, MAZ, CTSA, ZNF764,
MIR6726, ADAMTS4, PRM2, MYO15B, PLA2G1B, MED29, SNORD38A, TSC2, LINC01836, CREB3L2, EIF1, PSAP, XBP1, DOCK6, TMEM115, BRMS1, PAF1, MDP1, DNASE1L1, TALDO1, NIT1, PFDN2, MSRB1, TSC22D4, PUSL1,
CACNB1, LDLR, SAMD14, ODAD4, ACLY, TRPM4, UBE2H, SIPA1, AKR1D1, LINC01354, CHMP4A, ARHGEF17, PELATON, TMEM82, H2AX, CCDC51, TMA7, TTYH3, ATRIP, NDUFS2, CENPT, SNHG25, SNORD104, SNORA50C, ZNHIT2,
CCNL2, MIR4749, NTHL1, CLDN15, RPL18, PPIF, ELMO3, PDCD4, OSM, ANXA2R, PIP5KL1, TNFSF13, MIR6069, SGCA, ADISSP, KYAT1, SPHK2, TTLL1, MIOX, LSM14B, GLI1, ZNF646, TRIB1, ZNF668, LINC02166,
ABCB8, NPB, RFC2, TSSK4, LRRC8A, FMNL1, AGPAT2, HMBS, ACOX1, DQX1, MIR3909, TEN1-CDK3, TEN1, PTOV1-AS1, RNF223, PDCD4-AS1, LSM10, C2CD2L, NPM2, MYRF, EHBP1L1, ACAP3, C20orf181, OLMALINC, TXNRD2,
GLIS2-AS1, SUPT4H1, DPP9, PTOV1, VAT1, GAMT, NRSN2-AS1, BLVRB, PRM3, FBLIM1, NKG7, MIR6808, RND2, TAF10, COX19, SEPTIN9, RPS19BP1, TRADD, CMIP, TRIM28, RPL26, CST3, GRIN3B, FBXL8, COMT,
ACTN4, STK16, B4GAT1, GLB1L, RN7SL525P, IL6R-AS1, PHLDA3, RUNDC3A, HDAC5, SCRN2, C9orf152, TBC1D17, SNX27, IDI1, F11R, WDR37, EMD, AGFG2, DUSP28, RHBDL1, EPB41L4B, SNORD46, SPATA25, SPRYD3, DCXR,
PFKFB4, SLC25A34-AS1, ZNF367, REXO1, TSKU, CAVIN1, MIR6807, CHMP2A, DPM3, TM7SF2, SLC39A13, LINC01451, SPTBN4, MIR6088, MIR4690, RNU6-1262P, MIR4669, UMODL1-AS1, HPCAL1, CCDC183, RN7SKP193, SNORD3J, NRSN2, ELF3, ATG9B,
FN3KRP, LTC4S, GRB7, S100A1, CIC, LGALS8, RNF44, CELSR3, COMTD1, ENG, AURKB, E2F1, MXI1, CARNS1, TGIF2-RAB5IF, ZBTB7B, ADM2, SNORA31, LZTS2, ARHGAP17, CCNL1, PPRC1, UCN2, MIR6727, ATP9A,
SLC25A25-AS1, PROB1, SNORD55, MIR6802, LINC02585, COL18A1-AS2, WDR18, FBXO24, PA2G4, MIF4GD, DRC10, DPM2, ZNF785, TPCN1, MRPL33, RNF222, UBE2M, TGIF2, S100A13, MPRIP, ITGB2, SF3A3, DLGAP4-AS1, RN7SL657P, ROCK2,
MZF1-AS1, OST4, MCF2L, SMIM19, GALR3, KRABD2, TMEM141, RNU6-453P, MINCR, TNP2, SLC20A2, RNU7-195P, RNU6-510P, PNKP, B3GAT3, BMP4, SCNN1D, MIR328, GTPBP3, VGF, TPP1, ANO8, CNOT12, LENEP, IGF2BP3,
HTRA2, UTS2R, ANKRD35, DEDD, TSNAXIP1, SDHAF1, TMEM278, MEF2D, SPATA20, SLC33A2, AKT1S1, MRPL38, CERK, DCAF11, ATP6V0B, MIR6814, NRL, RANBP10, ZNF784, ERCC1, SLC25A34, ADAP1, FOSB, RANBP3, MIR6786,
IL6R, H6PD, CYP2W1
